Organism: Homo sapiens
Source: Harmonizome dataset HMDB Metabolites of Enzymes
Set type: metabolite
Association: protein-metabolite associations by manual literature curation
Measurement: association by literature curation

Genes (34):
APOB CPT2 P4HB PNLIP DGAT2 MOGAT3 CETP PLB1 CPT1B APOA1 CES1 PNLIPRP1 DGAT1 APOE LIPG LPL APOA5 APOA4 MOGAT2 MGLL APOC3 PNLIPRP2 LIPF CD36 CEL
LIPE MOGAT1 SLC27A1 PNPLA4 LIPC LIPA MTTP CPT1A PNPLA3

Set: TG(20:4(8Z,11Z,14Z,17Z)/20:5(5Z,8Z,11Z,14Z,17Z)/22:6(4Z,7Z,10Z,13Z,16Z,19Z))
Link: http://www.hmdb.ca/metabolites/HMDB55669
